Organism: Homo sapiens
Source: Orphanet rare diseases and associated genes

Associated genes (1):
- PORCN (porcupine O-acyltransferase): disease-causing germline mutation(s), PMID:19586929

Disease: Focal dermal hypoplasia
A rare multiple congenital anomalies/dysmorphic syndrome characterized by abnormalities in ectodermal- and mesodermal-derived tissues, classically manifesting with skin abnormalities, limb defects, ocular malformations, and mild facial dysmorphism.
Identifier: ORPHA:2092
Parent terms: is a Malformation syndrome with hamartosis; is a Syndromic ectopia lentis; is a Lens shape anomaly; is a Ectodermal dysplasia syndrome; is a Multiple congenital anomalies/dysmorphic syndrome-intellectual disability; is a Genetic mixed dermis disorder; is a Genetic multiple congenital anomalies/dysmorphic syndrome-intellectual disability; is a Syndromic genetic ectopia lentis; is a Mixed dermis disorder
